secondary active transmembrane transporter activity
Homo sapiens, Gene Ontology annotations

Enables the transfer of a solute from one side of a membrane to the other, up its concentration gradient. The transporter binds the solute and undergoes a series of conformational changes. Transport works equally well in either direction and is driven by a chemiosmotic source of energy, not direct ATP coupling. Secondary active transporters include symporters and antiporters.

Identifier: GO:0015291
Synonyms: coupled carrier; electrochemical potential-driven transporter activity; porter activity; porters; secondary carrier-type facilitators
Parent terms: is a active transmembrane transporter activity
Child terms with annotated genes: phosphate transmembrane transporter activity (24); tricarboxylate secondary active transmembrane transporter activity (1); proton-dependent oligopeptide secondary active transmembrane transporter activity (2); secondary active sulfate transmembrane transporter activity (11); uniporter activity (9); symporter activity (129); antiporter activity (120); thyroid hormone transmembrane transporter activity (8); secondary active monocarboxylate transmembrane transporter activity (17)
Aspect: molecular function
Evidence codes: IBA biological aspect of ancestor; IDA direct assay; IEA electronic annotation; ISS sequence or structural similarity; TAS traceable author statement

Genes annotated directly (10):
- SLC22A11 (solute carrier family 22 member 11): enables, IDA PMID:10660625; TAS
- SLC22A4 (solute carrier family 22 member 4): enables, TAS
- SLC22A6 (solute carrier family 22 member 6): enables, IDA PMID:9887087; IBA
- SLC22A7 (solute carrier family 22 member 7): enables, TAS PMID:9650585; TAS; ISS; IEA
- SLC22A9 (solute carrier family 22 member 9): enables, IDA PMID:17393504
- SLCO1B1 (solute carrier organic anion transporter family member 1B1): enables, TAS PMID:10358072; TAS; IBA
- SLCO1B3 (solute carrier organic anion transporter family member 1B3): enables, TAS; IBA
- SLCO2B1 (solute carrier organic anion transporter family member 2B1): enables, IDA PMID:18501590; TAS; IBA
- SLCO3A1 (solute carrier organic anion transporter family member 3A1): enables, TAS; IBA
- SLCO4C1 (solute carrier organic anion transporter family member 4C1): enables, TAS; IBA

Genes annotated directly: enables, IBA (7):
SLCO1A2 SLCO1B3-SLCO1B7 SLCO1B7 SLCO1C1 SLCO2A1 SLCO5A1 SLCO6A1

Genes annotated directly: enables, IEA (4):
SLC17A6, SLC17A7, SLC17A8, SLC25A10

Further genes annotated to more specific terms (241):
A0AAG2SWV4, A0ABB0MV19, ADAMTS8, ANKH, CDH17, CHP1, CLCN3, CLCN4, CLCN5, CLCN6, CLCN7, CTNS, GHITM, LETM1, MCU, MFSD1, MFSD12, MFSD2A, MFSD2B, SLC10A1, SLC10A2, SLC10A3, SLC10A5, SLC10A6, SLC11A1,
SLC11A2, SLC12A1, SLC12A2, SLC12A3, SLC12A4, SLC12A5, SLC12A6, SLC12A7, SLC12A8, SLC12A9, SLC13A1, SLC13A2, SLC13A3, SLC13A4, SLC13A5, SLC15A1, SLC15A2, SLC15A3, SLC15A4, SLC16A1, SLC16A10, SLC16A12, SLC16A2, SLC16A3, SLC16A7,
SLC17A1, SLC17A2, SLC17A3, SLC17A4, SLC17A5, SLC17A9, SLC18A1, SLC18A2, SLC18A3, SLC18B1, SLC19A1, SLC1A1, SLC1A2, SLC1A3, SLC1A4, SLC1A5, SLC1A6, SLC1A7, SLC20A1, SLC20A2, SLC22A1, SLC22A8, SLC23A1, SLC23A2, SLC24A1,
SLC24A2, SLC24A3, SLC24A4, SLC24A5, SLC25A1, SLC25A11, SLC25A12, SLC25A13, SLC25A14, SLC25A15, SLC25A18, SLC25A20, SLC25A22, SLC25A23, SLC25A24, SLC25A25, SLC25A26, SLC25A29, SLC25A3, SLC25A30, SLC25A31, SLC25A4, SLC25A41, SLC25A42, SLC25A5,
SLC25A6, SLC26A1, SLC26A11, SLC26A2, SLC26A3, SLC26A4, SLC26A5, SLC26A6, SLC26A7, SLC26A8, SLC26A9, SLC28A1, SLC28A2, SLC28A3, SLC29A1, SLC2A10, SLC2A13, SLC2A4, SLC2A9, SLC30A1, SLC30A10, SLC30A2, SLC30A5, SLC30A8, SLC30A9,
SLC32A1, SLC34A1, SLC34A2, SLC34A3, SLC35A1, SLC35B1, SLC35C1, SLC35D1, SLC35D2, SLC35D3, SLC35D4, SLC35E1, SLC35E2A, SLC35E2B, SLC35E3, SLC35E4, SLC35H1, SLC36A1, SLC36A2, SLC36A3, SLC37A1, SLC37A2, SLC37A4, SLC38A1, SLC38A2,
SLC38A3, SLC38A4, SLC38A5, SLC38A7, SLC39A10, SLC39A12, SLC39A14, SLC39A4, SLC39A5, SLC39A6, SLC39A8, SLC41A1, SLC41A3, SLC45A1, SLC45A2, SLC45A3, SLC45A4, SLC46A1, SLC46A2, SLC47A1, SLC47A2, SLC4A1, SLC4A10, SLC4A11, SLC4A2,
SLC4A3, SLC4A4, SLC4A5, SLC4A7, SLC4A8, SLC4A9, SLC5A1, SLC5A10, SLC5A11, SLC5A12, SLC5A2, SLC5A3, SLC5A5, SLC5A6, SLC5A7, SLC5A8, SLC5A9, SLC60A2, SLC6A1, SLC6A11, SLC6A12, SLC6A13, SLC6A14, SLC6A15, SLC6A16,
SLC6A17, SLC6A18, SLC6A19, SLC6A2, SLC6A20, SLC6A3, SLC6A4, SLC6A5, SLC6A6, SLC6A7, SLC6A8, SLC6A9, SLC7A11, SLC7A5, SLC7A6, SLC7A8, SLC7A9, SLC8A1, SLC8A2, SLC8A3, SLC8B1, SLC9A1, SLC9A2, SLC9A3, SLC9A4,
SLC9A5, SLC9A6, SLC9A7, SLC9A8, SLC9A9, SLC9B1, SLC9B1P1, SLC9B2, SLC9C1, SLC9C2, SLC9D1, SLCO4A1, SPNS1, TMEM65, UCP2, XPR1
